Organism: Homo sapiens
Source: Enrichr library Rummagene transcription factors
Set type: gene sets mined from supplementary tables of open-access papers
Resource: https://rummagene.com/

Genes (150):
- ABCB1 (ATP binding cassette subfamily B member 1)
- ABCC1 (ATP binding cassette subfamily C member 1 (ABCC1 blood group))
- ADAM10 (ADAM metallopeptidase domain 10)
- ADAM17 (ADAM metallopeptidase domain 17)
- ADORA3 (adenosine A3 receptor)
- ADRA1A (adrenoceptor alpha 1A)
- AHR (aryl hydrocarbon receptor)
- AKR1B1 (aldo-keto reductase family 1 member B)
- AKT1 (AKT serine/threonine kinase 1)
- ALOX15 (arachidonate 15-lipoxygenase)
- ALOX5 (arachidonate 5-lipoxygenase)
- ALOX5AP (arachidonate 5-lipoxygenase activating protein)
- AR (androgen receptor)
- ARG1 (arginase 1)
- ATP12A (ATPase H+/K+ transporting non-gastric alpha2 subunit)
- ATP4A (ATPase H+/K+ transporting subunit alpha)
- BCHE (butyrylcholinesterase)
- BCL2 (BCL2 apoptosis regulator)
- BCL2A1 (BCL2 related protein A1)
- BDKRB1 (bradykinin receptor B1)
- BDKRB2 (bradykinin receptor B2)
- BLK (BLK proto-oncogene, Src family tyrosine kinase)
- C5AR1 (complement C5a receptor 1)
- CA5A (carbonic anhydrase 5A)
- CALCRL (calcitonin receptor like receptor)
- CASP3 (caspase 3)
- CCR9 (C-C motif chemokine receptor 9)
- CFD (complement factor D)
- CFTR (CF transmembrane conductance regulator)
- CHIA (chitinase acidic)
- CHRM1 (cholinergic receptor muscarinic 1)
- CHRM2 (cholinergic receptor muscarinic 2)
- CHRM3 (cholinergic receptor muscarinic 3)
- CHRM4 (cholinergic receptor muscarinic 4)
- CHRM5 (cholinergic receptor muscarinic 5)
- CMA1 (chymase 1)
- CNR1 (cannabinoid receptor 1)
- CNR2 (cannabinoid receptor 2)
- CTSG (cathepsin G)
- CXCR1 (C-X-C motif chemokine receptor 1)
- CXCR2 (C-X-C motif chemokine receptor 2)
- CYP11B1 (cytochrome P450 family 11 subfamily B member 1)
- CYP11B2 (cytochrome P450 family 11 subfamily B member 2)
- CYP1B1 (cytochrome P450 family 1 subfamily B member 1)
- CYP2C18 (cytochrome P450 family 2 subfamily C member 18)
- CYP2C19 (cytochrome P450 family 2 subfamily C member 19)
- CYP2C9 (cytochrome P450 family 2 subfamily C member 9)
- DHODH (dihydroorotate dehydrogenase (quinone))
- EGFR (epidermal growth factor receptor)
- ELANE (elastase, neutrophil expressed)
- ERBB2 (erb-b2 receptor tyrosine kinase 2)
- ESR1 (estrogen receptor 1)
- ESR2 (estrogen receptor 2)
- FABP4 (fatty acid binding protein 4)
- FCER2 (Fc epsilon receptor II)
- G6PD (glucose-6-phosphate dehydrogenase)
- GABRA2 (gamma-aminobutyric acid type A receptor subunit alpha2)
- GABRB2 (gamma-aminobutyric acid type A receptor subunit beta2)
- GUSB (glucuronidase beta)
- HDAC11 (histone deacetylase 11)
- HRH4 (histamine receptor H4)
- HSD11B1 (hydroxysteroid 11-beta dehydrogenase 1)
- HSD11B2 (hydroxysteroid 11-beta dehydrogenase 2)
- HTR2A (5-hydroxytryptamine receptor 2A)
- ICAM1 (intercellular adhesion molecule 1)
- IGF1R (insulin like growth factor 1 receptor)
- IL2 (interleukin 2)
- ITK (IL2 inducible T cell kinase)
- JAK1 (Janus kinase 1)
- JAK2 (Janus kinase 2)
- JAK3 (Janus kinase 3)
- JUN (Jun proto-oncogene, AP-1 transcription factor subunit)
- KCNH2 (potassium voltage-gated channel subfamily H member 2)
- KDR (kinase insert domain receptor)
- KIT (KIT proto-oncogene, receptor tyrosine kinase)
- LCK (LCK proto-oncogene, Src family tyrosine kinase)
- LYN (LYN proto-oncogene, Src family tyrosine kinase)
- MAPK1 (mitogen-activated protein kinase 1)
- MAPK14 (mitogen-activated protein kinase 14)
- MAPK8 (mitogen-activated protein kinase 8)
- MIF (macrophage migration inhibitory factor)
- MMP1 (matrix metallopeptidase 1)
- MMP2 (matrix metallopeptidase 2)
- MMP9 (matrix metallopeptidase 9)
- MPO (myeloperoxidase)
- MTNR1A (melatonin receptor 1A)
- MYLK (myosin light chain kinase)
- NOS1 (nitric oxide synthase 1)
- NOS2 (nitric oxide synthase 2)
- NOX4 (NADPH oxidase 4)
- NR1H2 (nuclear receptor subfamily 1 group H member 2)
- NR3C1 (nuclear receptor subfamily 3 group C member 1)
- NR3C2 (nuclear receptor subfamily 3 group C member 2)
- NTRK1 (neurotrophic receptor tyrosine kinase 1)
- NTRK2 (neurotrophic receptor tyrosine kinase 2)
- NTRK3 (neurotrophic receptor tyrosine kinase 3)
- PARP1 (poly(ADP-ribose) polymerase 1)
- PDE4A (phosphodiesterase 4A)
- PDE4D (phosphodiesterase 4D)
- PDGFRA (platelet derived growth factor receptor alpha)
- PFKFB3 (6-phosphofructo-2-kinase/fructose-2,6-biphosphatase 3)
- PGR (progesterone receptor)
- PIK3CD (phosphatidylinositol-4,5-bisphosphate 3-kinase catalytic subunit delta)
- PIK3CG (phosphatidylinositol-4,5-bisphosphate 3-kinase catalytic subunit gamma)
- PLA2G2A (phospholipase A2 group IIA)
- PLA2G7 (phospholipase A2 group VII)
- PLAU (plasminogen activator, urokinase)
- PON1 (paraoxonase 1)
- PPARA (peroxisome proliferator activated receptor alpha)
- PPARG (peroxisome proliferator activated receptor gamma)
- PRF1 (perforin 1)
- PRKCA (protein kinase C alpha)
- PRKCQ (protein kinase C theta)
- PTAFR (platelet activating factor receptor)
- PTGER2 (prostaglandin E receptor 2)
- PTGER3 (prostaglandin E receptor 3)
- PTGER4 (prostaglandin E receptor 4)
- PTGS1 (prostaglandin-endoperoxide synthase 1)
- PTGS2 (prostaglandin-endoperoxide synthase 2)
- PTPN6 (protein tyrosine phosphatase non-receptor type 6)
- RORA (RAR related orphan receptor A)
- RORC (RAR related orphan receptor C)
- SELE (selectin E)
- SERPINA6 (serpin family A member 6)
- SHBG (sex hormone binding globulin)
- SLC6A2 (solute carrier family 6 member 2)
- SLC6A3 (solute carrier family 6 member 3)
- SLC6A4 (solute carrier family 6 member 4)
- SRD5A2 (steroid 5 alpha-reductase 2)
- SYK (spleen associated tyrosine kinase)
- TACR1 (tachykinin receptor 1)
- TAS2R19 (taste 2 receptor member 19)
- TAS2R20 (taste 2 receptor member 20)
- TAS2R30 (taste 2 receptor member 30)
- TAS2R31 (taste 2 receptor member 31)
- TAS2R33 (taste 2 receptor member 33)
- TAS2R36 (taste 2 receptor member 36)
- TAS2R43 (taste 2 receptor member 43)
- TAS2R45 (taste 2 receptor member 45)
- TAS2R46 (taste 2 receptor member 46)
- TAS2R50 (taste 2 receptor member 50)
- TBXA2R (thromboxane A2 receptor)
- TGFBR1 (transforming growth factor beta receptor 1)
- TGM1 (transglutaminase 1)
- TLR9 (toll like receptor 9)
- TRPA1 (transient receptor potential cation channel subfamily A member 1)
- TRPV1 (transient receptor potential cation channel subfamily V member 1)
- TXK (TXK tyrosine kinase)
- VCAM1 (vascular cell adhesion molecule 1)
- VDR (vitamin D receptor)

Gene list: PMC9396374-Table 5.XLSX-Table S5-AR YPFS-related Genes AR
Study: PMC9396374
